microRNA set: Tmem132c
Species: Mus musculus
Database: miEAA, miRTarBase mature

microRNAs (2):
- mmu-miR-208a-5p
- mmu-miR-3095-5p
